microRNA set: hormone-mediated apoptotic signaling pathway (GO:0008628)
Species: Homo sapiens
Database: miEAA, GO Annotations indirect mature

microRNAs (40):
- hsa-miR-4776-5p
- hsa-miR-4691-5p
- hsa-miR-4761-3p
- hsa-miR-4780
- hsa-miR-335-5p
- hsa-miR-6849-3p
- hsa-miR-5685
- hsa-miR-4690-3p
- hsa-miR-6854-5p
- hsa-miR-6749-5p
- hsa-miR-6840-3p
- hsa-miR-6845-5p
- hsa-miR-3667-3p
- hsa-miR-328-5p
- hsa-miR-6837-5p
- hsa-miR-1915-3p
- hsa-miR-3926
- hsa-miR-6756-3p
- hsa-miR-6512-3p
- hsa-miR-6798-5p
- hsa-miR-6792-3p
- hsa-miR-6734-3p
- hsa-miR-766-3p
- hsa-miR-4685-5p
- hsa-miR-6749-3p
- hsa-miR-6885-5p
- hsa-miR-4535
- hsa-miR-6780b-3p
- hsa-miR-4685-3p
- hsa-miR-623
- hsa-miR-711
- hsa-miR-6781-5p
- hsa-miR-6764-5p
- hsa-miR-4493
- hsa-miR-4287
- hsa-miR-4753-5p
- hsa-miR-6720-5p
- hsa-miR-4726-3p
- hsa-miR-6762-5p
- hsa-miR-3918
